Organism: Mus musculus
Source: miEAA, GO Annotations indirect mature

microRNAs (2):
mmu-miR-19b-3p, mmu-miR-301b-3p

microRNA set: adenylylsulfate kinase activity (GO:0004020)
